Organism: Mus musculus
Source: PANTHER Pathway, Enrichment Map gene sets
Note: members projected from human orthologs

Genes (6):
Trp73, Trp63, Mdm4, Mdm2, Trp53, Cop1

Pathway: P53 pathway feedback loops 1
Identifier: P04392
